HBV recombinant B/C polymerase (gene: P)
Homo sapiens, Enrichr library Virus-Host PPI P-HIPSTer 2020

Set type: human proteins that interact, or are predicted to interact, with a virus or viral protein
Resource: http://phipster.org/

Genes (23):
- ESR1 (estrogen receptor 1)
- YWHAQ (tyrosine 3-monooxygenase/tryptophan 5-monooxygenase activation protein theta)
- YWHAZ (tyrosine 3-monooxygenase/tryptophan 5-monooxygenase activation protein zeta)
- ELAVL1 (ELAV like RNA binding protein 1)
- EZR (ezrin)
- SRC (SRC proto-oncogene, non-receptor tyrosine kinase)
- YWHAH (tyrosine 3-monooxygenase/tryptophan 5-monooxygenase activation protein eta)
- TUBB (tubulin beta class I)
- VARS1 (valyl-tRNA synthetase 1)
- TRIB3 (tribbles pseudokinase 3)
- EP300 (EP300 lysine acetyltransferase)
- YWHAE (tyrosine 3-monooxygenase/tryptophan 5-monooxygenase activation protein epsilon)
- SRPK2 (SRSF protein kinase 2)
- HTT (huntingtin)
- SMAD3 (SMAD family member 3)
- HSPA4 (heat shock protein family A (Hsp70) member 4)
- GSK3B (glycogen synthase kinase 3 beta)
- FN1 (fibronectin 1)
- GRB2 (growth factor receptor bound protein 2)
- YWHAG (tyrosine 3-monooxygenase/tryptophan 5-monooxygenase activation protein gamma)
- YWHAB (tyrosine 3-monooxygenase/tryptophan 5-monooxygenase activation protein beta)
- BAG6 (BAG cochaperone 6)
- BRCA1 (BRCA1 DNA repair associated)
